PMC4019832 F2
Homo sapiens, Enrichr library PFOCR Pathways 2023

Study: PMC4019832
Set type: genes read from a pathway figure of a published paper
Resource: https://pfocr.wikipathways.org/

Genes (9):
- EGFR (epidermal growth factor receptor)
- ERBB3 (erb-b2 receptor tyrosine kinase 3)
- ERBB4 (erb-b2 receptor tyrosine kinase 4)
- FOS (Fos proto-oncogene, AP-1 transcription factor subunit)
- GRB2 (growth factor receptor bound protein 2)
- JUN (Jun proto-oncogene, AP-1 transcription factor subunit)
- MTOR (mechanistic target of rapamycin kinase)
- MYC (MYC proto-oncogene, bHLH transcription factor)
- PTEN (phosphatase and tensin homolog)
